Gene set: GOCC_TRNA_INTRON_ENDONUCLEASE_COMPLEX
Species: Homo sapiens
Database: MSigDB 2026.2.Hs, GO cellular component
Description: tRNA-intron endonuclease complex
Exact source: GO:0000214

Members (5):
- CLP1 (cleavage factor polyribonucleotide kinase subunit 1)
- TSEN15 (tRNA splicing endonuclease subunit 15)
- TSEN2 (tRNA splicing endonuclease subunit 2)
- TSEN34 (tRNA splicing endonuclease subunit 34)
- TSEN54 (tRNA splicing endonuclease subunit 54)
